Organism: Saccharomyces cerevisiae S288C
Source: Gene Ontology annotations
Aspect: molecular function
Evidence codes: IBA biological aspect of ancestor

Genes annotated directly: enables, IBA (4):
GRX1 GRX2 GRX6 GRX7

Further genes annotated to more specific terms (4):
- GTO1 (omega-class glutathione transferase)
- GRX8 (glutathione-disulfide reductase GRX8)
- GLR1 (glutathione-disulfide reductase GLR1)
- ECM4 (S-glutathionyl-(chloro)hydroquinone reductase)

GO term: glutathione disulfide oxidoreductase activity
Catalysis of the reaction: 2 glutathione + electron acceptor = glutathione disulfide + electron donor.
Identifier: GO:0015038
Synonyms: glutathione disulphide oxidoreductase activity
Parent terms: is a disulfide oxidoreductase activity
Child terms with annotated genes: glutathione-disulfide reductase (NADPH) activity (4); glutathione dehydrogenase (ascorbate) activity (2)
